# matrix

Organism: Homo sapiens
Source: Harmonizome dataset GeneRIF Biological Term Annotations
Set type: biological term
Association: gene-biological term associations from literature-supported statements describing functions of genes
Measurement: association by literature curation

Genes (869):
ABCC8 ABI1 ABL1 ABL2 ACAN ACE ACTA1 ACTA2 ADAM12 ADAM15 ADAM17 ADAMTS1 ADAMTS12 ADAMTS15 ADAMTS3 ADAMTS4 ADAMTS5 ADAMTS7 ADAMTSL1 ADCY10 ADCYAP1 ADGRB1 ADGRG1 ADH1A ADIPOQ
ADORA2B ADORA3 ADRA1A AFG3L2 AFP AGT AGTR1 AHSG AIRE AKAP12 AKT1 AKT3 ALB ALCAM ALOX15 ALPG AMBP AMELX ANGPTL2 ANGPTL4 ANO1 ANOS1 ANXA2 AP3D1 APBA3
APOE APP AQP1 AR ARF6 ARFIP1 ARHGAP12 ARHGAP31 ARHGEF1 ARHGEF2 ARID3A ARRB1 ASCL1 ASPN ATAD3A ATF3 ATP6V0C AUH BACH2 BAD BAG1 BAG3 BANF1 BANP BATF3
BAX BAZ1B BCAM BCAR1 BCL2 BDNF BGLAP BGN BIRC2 BIRC3 BIRC5 BMP2 BMP4 BMP7 BNIP3 BNIP3L BRAF BRCA1 BRCA2 BSG BST1 BST2 C1QBP C3 CA9
CACUL1 CADM3 CALM1 CALR CAMLG CAPN1 CAPN2 CASP3 CAST CAT CAV1 CCK CCL11 CCL2 CCL20 CCL23 CCL3 CCL7 CCN1 CCN2 CCN3 CCND1 CCR6 CD151 CD209
CD38 CD4 CD40 CD40LG CD44 CD47 CD55 CD82 CD8B CD9 CDC42 CDCP1 CDH1 CDH2 CDK4 CDK5RAP2 CDKN1A CDKN1B CDKN2B-AS1 CEACAM1 CEBPB CELA1 CERT1 CETP CFHR1
CFTR CHI3L1 CITED2 CLCN7 CLDN5 CLEC14A CLEC3A CMA1 CNMD CNR2 CNTROB COL10A1 COL11A1 COL12A1 COL16A1 COL17A1 COL18A1 COL19A1 COL1A1 COL1A2 COL21A1 COL22A1 COL2A1 COL3A1 COL4A1
COL4A6 COL5A1 COL6A2 COL6A3 COL6A4P1 COL6A4P2 COL6A5 COL6A6 COL7A1 COL8A2 COL9A1 COL9A2 COL9A3 COMP CPB1 CPB2 CREB3L1 CRIM1 CRLF1 CRP CRTAC1 CRTAP CRYAB CRYGD CSF2
CSNK2A1 CSNK2B CSPG4 CTCF CTHRC1 CTNNB1 CTNNBIP1 CTNND1 CTSB CTSD CTSF CTSK CTSL CTSS CTTN CUX1 CX3CL1 CXCL1 CXCL10 CXCL12 CXCL13 CXCL16 CXCL3 CXCL6 CXCL8
CXCR1 CXCR2 CXCR4 CYTH1 DCN DDR1 DDR2 DFFB DGKA DKK1 DMD DMP1 DNASE1L2 DNM2 DNMT3A DPP8 DPP9 DPT DSG2 DUSP6 DYM ECM1 EDN1 EDNRA EFEMP1
EGF EGFR EGLN1 EGLN2 EGR1 EIF4A3 EIF4EBP1 EIF6 ELANE ELN ENC1 ENO1 ENPP1 ENPP2 EOLA1 EP300 EPAS1 EPHA1 EPHA2 ERBB2 ERCC8 ERG ESR1 ESR2 ETS1
ETV1 ETV4 ETV5 EXOC1 EXOC4 EZR F13A1 F2 F2R F2RL1 F3 FAS FASLG FBLN1 FBLN2 FBLN5 FBN1 FDFT1 FERMT1 FETUB FGA FGB FGD1 FGF1 FGF2
FGF20 FGF23 FGF9 FGFR1 FGFR4 FGG FGL1 FHL2 FKBP10 FLG FLI1 FLNA FLT4 FN1 FOS FOSB FOSL1 FOSL2 FOXA2 FOXO3 FRA1H FRAS1 FREM1 FSCN1 FSTL1
FUS FYN GALNT3 GDF15 GDF6 GFAP GNA12 GNA13 GNRH2 GOLGA2 GPC3 GPC6 GPER1 GREM1 GRP GSK3B GTF2H4 GZMA GZMB HAS2 HAS3 HBB HDAC10 HDAC4 HGF
HIF1A HLA-DRB1 HMGB1 HMOX1 HNRNPA2B1 HNRNPK HOXA7 HPSE HPSE2 HPX HSP90AA1 HSP90AA2P HSP90AB1 HSPA5 HSPA8 HSPG2 HTRA1 HTRA2 HTT IBSP ICAM1 ID1 ID3 IFNA1 IFNG
IGF1 IGF2R IGFBP1 IGFBP2 IGFBP3 IGFBP5 IL10 IL11 IL13 IL13RA2 IL15 IL16 IL17A IL17F IL18 IL1A IL1B IL2 IL20RB IL36B IL6 IL6ST ILK IMMT IMPG2
INHBA IQGAP1 IQSEC1 IRF1 ITGA1 ITGA11 ITGA2 ITGA3 ITGA4 ITGA5 ITGA6 ITGAV ITGAX ITGB1 ITGB2 ITGB3 ITGB5 ITGB6 ITPR3 JUN KCNK5 KCNN4 KDR KISS1 KITLG
KLF5 KLF6 KLK4 KMT2A KRT35 L1CAM LAMA1 LAMA2 LAMA3 LAMA5 LAMB1 LAMB3 LAMC1 LAMC2 LAMP1 LAPTM4B LARGE1 LCN2 LEFTY2 LETM1 LGALS1 LGALS3 LGALS7 LGALS8 LGALS9
LIMA1 LIMK1 LMNA LMNB1 LMNB2 LONP1 LOX LOXL4 LRIF1 LRP1 LRPPRC LTB4R2 LTBP1 LTBP2 LTBP3 LTBP4 LTC4S LTF LUM LVRN MAP3K1 MAPK1 MAPK14 MAPK3 MAPK8
MATN3 MATR3 MBL2 MEF2C MELTF MEPE MET MFAP4 MFGE8 MFSD2A MGAT5 MGMT MGP MIA MICU1 MIF MIR125B1 MIR133B MIR143 MIR145 MIR146B MIR181C MIR19A MIR200B MIR21
MIR29B1 MIR29C MIR34A MKI67 MMP1 MMP10 MMP11 MMP12 MMP13 MMP14 MMP16 MMP17 MMP19 MMP2 MMP20 MMP23A MMP25 MMP26 MMP28 MMP3 MMP7 MMP8 MMP9 MMRN2 MRC1
MRC2 MSN MSRA MSTN MT2A MTDH MTOR MTRFR MUC1 MUC5AC MUC5B MYB MYC MYCN MYH10 MYH2 MYH4 MYH9 MYLK MYO1C NAMPT NCOA3 NCOR2 NDEL1 NDN
NDRG2 NDUFA13 NDUFA9 NDUFS3 NEDD4 NEDD9 NES NEU3 NEWENTRY NFE2L2 NFKB1 NID1 NLRX1 NOS2 NOTCH1 NOTCH3 NOX4 NPM1 NPNT NPPB NR0B2 NR1H3 NR3C2 NR4A1 NR4A2
NRG1 NRP1 NUAK1 NUCLEOLIN NUMA1 NUP98 NUPR1 OCLN OGG1 OLFM4 ORAI1 OSM P4HA1 P4HA2 PADI1 PADI3 PAK1 PALB2 PAPPA PARG PARVA PCM1 PCSK6 PDE12 PDGFB
PDGFD PDGFRA PDIA2 PDLIM7 PDPN PEA15 PEBP1 PEG10 PEX26 PGF PGR PGRMC1 PHB1 PHEX PIGF PIK3CA PIK3CG PIK3R1 PINK1 PITRM1 PITX2 PLAT PLAU PLAUR PLG
PLK1 PLOD2 PLTP PLXND1 PMEL POLDIP2 POMT1 POSTN PPARD PPARG PPIA PPM1D PRELP PREP PRF1 PRKAA1 PRKACA PRKCA PRKCD PRKCE PRKCI PRKCZ PRKD1 PRKN PRL
PRSS3 PSTPIP1 PTBP1 PTEN PTGS2 PTH PTHLH PTK2 PTK7 PTP4A3 PTPA PTPRZ1 PTX3 PVT1 PXDN PXN QSOX1 RAB25 RAC1 RACK1 RAD51 RAE1 RAF1 RAPGEF3 RBM4
RDX RECK RELN RHOA RHOD RLN1 RLN2 ROCK1 ROCK2 ROR2 RPRD1A RPSA RRM2B RSF1 RTN4 RUNX2 S100A12 S100A4 S100A8 S100A9 S100B SAFB SAFB2 SATB1 SCARB1
SCN5A SDC1 SDC2 SDC4 SDCBP SEC13 SEL1L SELL SEMA3E SEPTIN9 SERPINA1 SERPINB5 SERPINE1 SERPINF1 SET SGK1 SH3PXD2A SHH SIRT3 SKIL SLC23A1 SLC23A2 SLC25A15 SLC25A2 SLC26A2
SLC2A1 SLC8B1 SLC9A1 SMAD3 SMAD4 SMAD6 SMAD7 SMPD3 SNAI1 SNAP23 SNCG SNX17 SOD1 SOD2 SOS1 SOX9 SP1 SP7 SPACA3 SPARC SPARCL1 SPATA18 SPDEF SPINK5 SPP1
SRC SRF SRRM1 SSBP1 ST14 ST6GAL1 STAR STAT3 STIM1 STK11 STX12 STX2 SUPT6H SUPV3L1 TAFAZZIN TBXT TCF7L2 TCIRG1 TEK TFAM TFAP4 TFPI2 TGFA TGFB1 TGFB1I1
TGFB2 TGFB3 TGFBI TGFBR1 TGFBR2 TGM2 THBS1 THBS2 THBS4 TIMP1 TIMP2 TIMP3 TIMP4 TINF2 TLN1 TLR2 TLR3 TLR7 TLR8 TLR9 TM4SF4 TM4SF5 TMPRSS6 TNC TNF
TNFAIP6 TNFRSF11B TNFRSF1A TNFRSF1B TNFSF11 TNFSF12 TNFSF13 TNFSF14 TNNI2 TNR TNXB TP53 TP53INP2 TP63 TP73 TRPV6 TSPAN8 TTN TUBB TWIST1 TYMP USH2A UTF1 VAMP3 VAMP7
VANGL2 VASP VAV1 VCAM1 VCAN VCL VDR VEGFA VEGFC VEGFD VHL VPS13B VSIR VTN VWA1 VWC2L VWF WASF3 WASHC1 WFDC1 WNT1 WNT2 WNT3A WNT5A WNT7B
WT1 WTIP WWOX WWTR1 XRCC1 XYLT1 YAP1 YES1 YWHAB YY1AP1 ZBTB33 ZEB1 ZMAT3 ZNF267 ZNF410 ZNF469 ZPBP ZPBP2 ZYX
